GO term: cytoplasmic side of mitochondrial outer membrane
Species: Canis lupus familiaris
Database: Gene Ontology annotations
Description: The leaflet of the mitochondrial outer membrane that faces the cytoplasm, including any protein embedded in, attached to, or peripherally associated with it.
Identifier: GO:0032473
Synonyms: cytosolic side of mitochondrial outer membrane; external leaflet of mitochondrial outer membrane; external side of mitochondrial outer membrane
Parent terms: is a cytoplasmic side of membrane; part of mitochondrial outer membrane
Aspect: cellular component
Evidence codes: IBA biological aspect of ancestor; IEA electronic annotation

Genes annotated directly (6):
- HK1 (hexokinase 1): is active in, IBA
- HK2 (hexokinase 2): is active in, IBA; IEA
- HKDC1 (hexokinase domain containing 1): is active in, IBA
- LRRK2 (leucine rich repeat kinase 2): located in, IEA
- GRK2 (G protein-coupled receptor kinase 2): located in, IEA
- HK3 (hexokinase 3): is active in, IBA
